Organism: Homo sapiens
Source: miEAA, GO Annotations indirect mature

microRNAs (417):
hsa-let-7a-2-3p, hsa-let-7b-5p, hsa-let-7g-3p, hsa-miR-1-3p, hsa-miR-100-5p, hsa-miR-101-3p, hsa-miR-106a-3p, hsa-miR-1207-3p, hsa-miR-1207-5p, hsa-miR-122-5p, hsa-miR-1224-5p, hsa-miR-1238-3p, hsa-miR-124-3p, hsa-miR-1250-3p, hsa-miR-1252-5p, hsa-miR-1253, hsa-miR-1257, hsa-miR-1267, hsa-miR-1271-3p, hsa-miR-1273h-5p, hsa-miR-1289, hsa-miR-129-5p, hsa-miR-1292-3p, hsa-miR-1304-3p, hsa-miR-1304-5p,
hsa-miR-132-3p, hsa-miR-1324, hsa-miR-134-3p, hsa-miR-1343-3p, hsa-miR-143-3p, hsa-miR-143-5p, hsa-miR-146a-5p, hsa-miR-146b-5p, hsa-miR-1470, hsa-miR-148a-3p, hsa-miR-148b-3p, hsa-miR-149-3p, hsa-miR-152-3p, hsa-miR-152-5p, hsa-miR-153-5p, hsa-miR-15a-5p, hsa-miR-15b-5p, hsa-miR-16-5p, hsa-miR-17-5p, hsa-miR-181a-2-3p, hsa-miR-181a-5p, hsa-miR-181b-5p, hsa-miR-181c-5p, hsa-miR-181d-5p, hsa-miR-182-3p,
hsa-miR-1825, hsa-miR-1827, hsa-miR-186-5p, hsa-miR-1910-3p, hsa-miR-193b-3p, hsa-miR-193b-5p, hsa-miR-195-5p, hsa-miR-197-3p, hsa-miR-204-3p, hsa-miR-204-5p, hsa-miR-205-3p, hsa-miR-20b-3p, hsa-miR-211-5p, hsa-miR-2114-5p, hsa-miR-212-3p, hsa-miR-214-5p, hsa-miR-216a-5p, hsa-miR-218-2-3p, hsa-miR-22-3p, hsa-miR-23a-5p, hsa-miR-23b-5p, hsa-miR-24-3p, hsa-miR-2467-3p, hsa-miR-2467-5p, hsa-miR-25-5p,
hsa-miR-2681-5p, hsa-miR-26b-5p, hsa-miR-27b-5p, hsa-miR-296-3p, hsa-miR-302a-5p, hsa-miR-3065-3p, hsa-miR-30a-5p, hsa-miR-30b-3p, hsa-miR-3125, hsa-miR-3133, hsa-miR-3135b, hsa-miR-3144-5p, hsa-miR-3151-5p, hsa-miR-3154, hsa-miR-3155a, hsa-miR-3155b, hsa-miR-3160-3p, hsa-miR-3173-3p, hsa-miR-3178, hsa-miR-3179, hsa-miR-3180-5p, hsa-miR-3184-5p, hsa-miR-3185, hsa-miR-3188, hsa-miR-3190-5p,
hsa-miR-3192-5p, hsa-miR-3194-3p, hsa-miR-3198, hsa-miR-3199, hsa-miR-3202, hsa-miR-323a-5p, hsa-miR-326, hsa-miR-328-5p, hsa-miR-330-3p, hsa-miR-330-5p, hsa-miR-335-5p, hsa-miR-342-5p, hsa-miR-34a-3p, hsa-miR-3612, hsa-miR-3617-3p, hsa-miR-3622a-3p, hsa-miR-3622b-3p, hsa-miR-3652, hsa-miR-365a-5p, hsa-miR-365b-5p, hsa-miR-3662, hsa-miR-3664-3p, hsa-miR-3664-5p, hsa-miR-3665, hsa-miR-367-5p,
hsa-miR-3672, hsa-miR-3675-3p, hsa-miR-3689a-3p, hsa-miR-3689b-3p, hsa-miR-3689c, hsa-miR-370-5p, hsa-miR-3714, hsa-miR-374c-3p, hsa-miR-377-5p, hsa-miR-383-3p, hsa-miR-383-5p, hsa-miR-3915, hsa-miR-3916, hsa-miR-3925-3p, hsa-miR-3925-5p, hsa-miR-3929, hsa-miR-3934-3p, hsa-miR-3975, hsa-miR-3977, hsa-miR-423-5p, hsa-miR-424-5p, hsa-miR-4251, hsa-miR-4257, hsa-miR-4262, hsa-miR-4266,
hsa-miR-4271, hsa-miR-4284, hsa-miR-4293, hsa-miR-4294, hsa-miR-4304, hsa-miR-4309, hsa-miR-431-5p, hsa-miR-4311, hsa-miR-4314, hsa-miR-4315, hsa-miR-4316, hsa-miR-4318, hsa-miR-4329, hsa-miR-4421, hsa-miR-4423-5p, hsa-miR-4430, hsa-miR-4433a-3p, hsa-miR-4434, hsa-miR-4438, hsa-miR-4447, hsa-miR-4455, hsa-miR-4469, hsa-miR-4472, hsa-miR-4478, hsa-miR-4486,
hsa-miR-4487, hsa-miR-4505, hsa-miR-4516, hsa-miR-4521, hsa-miR-4524a-3p, hsa-miR-4524a-5p, hsa-miR-4524b-3p, hsa-miR-4524b-5p, hsa-miR-4531, hsa-miR-4533, hsa-miR-4534, hsa-miR-4537, hsa-miR-455-3p, hsa-miR-4639-3p, hsa-miR-4645-5p, hsa-miR-4646-5p, hsa-miR-4667-3p, hsa-miR-4668-3p, hsa-miR-4668-5p, hsa-miR-4673, hsa-miR-4682, hsa-miR-4684-3p, hsa-miR-4684-5p, hsa-miR-4688, hsa-miR-4689,
hsa-miR-4693-5p, hsa-miR-4695-3p, hsa-miR-4695-5p, hsa-miR-4701-5p, hsa-miR-4708-5p, hsa-miR-4713-5p, hsa-miR-4716-5p, hsa-miR-4718, hsa-miR-4725-3p, hsa-miR-4728-5p, hsa-miR-4736, hsa-miR-4738-3p, hsa-miR-4742-3p, hsa-miR-4747-5p, hsa-miR-4751, hsa-miR-4755-5p, hsa-miR-4763-3p, hsa-miR-4768-3p, hsa-miR-4770, hsa-miR-4772-3p, hsa-miR-4775, hsa-miR-4777-5p, hsa-miR-4779, hsa-miR-4781-3p, hsa-miR-4786-3p,
hsa-miR-4786-5p, hsa-miR-4790-5p, hsa-miR-4793-3p, hsa-miR-483-5p, hsa-miR-484, hsa-miR-485-5p, hsa-miR-490-3p, hsa-miR-491-5p, hsa-miR-497-3p, hsa-miR-497-5p, hsa-miR-498-5p, hsa-miR-5001-3p, hsa-miR-5004-5p, hsa-miR-5006-3p, hsa-miR-5007-5p, hsa-miR-5008-5p, hsa-miR-501-5p, hsa-miR-503-5p, hsa-miR-504-3p, hsa-miR-5088-3p, hsa-miR-510-5p, hsa-miR-514a-5p, hsa-miR-5186, hsa-miR-518d-5p, hsa-miR-518e-5p,
hsa-miR-518f-5p, hsa-miR-5196-5p, hsa-miR-519a-5p, hsa-miR-519b-5p, hsa-miR-519c-5p, hsa-miR-520a-5p, hsa-miR-520c-5p, hsa-miR-522-5p, hsa-miR-523-5p, hsa-miR-525-5p, hsa-miR-526a-5p, hsa-miR-544b, hsa-miR-548ac, hsa-miR-548ae-3p, hsa-miR-548ah-3p, hsa-miR-548aj-3p, hsa-miR-548am-3p, hsa-miR-548aq-3p, hsa-miR-548bb-3p, hsa-miR-548c-3p, hsa-miR-548d-3p, hsa-miR-548h-3p, hsa-miR-548j-3p, hsa-miR-548u, hsa-miR-548x-3p,
hsa-miR-548z, hsa-miR-550a-3-5p, hsa-miR-550a-3p, hsa-miR-550a-5p, hsa-miR-550b-2-5p, hsa-miR-550b-3p, hsa-miR-556-3p, hsa-miR-556-5p, hsa-miR-558, hsa-miR-5583-3p, hsa-miR-5584-5p, hsa-miR-5587-5p, hsa-miR-5588-3p, hsa-miR-5690, hsa-miR-5691, hsa-miR-5693, hsa-miR-5694, hsa-miR-5698, hsa-miR-5699-3p, hsa-miR-5703, hsa-miR-5787, hsa-miR-582-5p, hsa-miR-588, hsa-miR-593-3p, hsa-miR-597-3p,
hsa-miR-600, hsa-miR-603, hsa-miR-605-3p, hsa-miR-6072, hsa-miR-6086, hsa-miR-6088, hsa-miR-6089, hsa-miR-617, hsa-miR-619-5p, hsa-miR-621, hsa-miR-623, hsa-miR-629-3p, hsa-miR-646, hsa-miR-6499-3p, hsa-miR-6499-5p, hsa-miR-650, hsa-miR-6501-5p, hsa-miR-6506-5p, hsa-miR-6511a-5p, hsa-miR-6514-5p, hsa-miR-6516-5p, hsa-miR-658, hsa-miR-660-3p, hsa-miR-665, hsa-miR-670-3p,
hsa-miR-6734-3p, hsa-miR-6736-3p, hsa-miR-6742-3p, hsa-miR-6742-5p, hsa-miR-6743-3p, hsa-miR-6743-5p, hsa-miR-6748-3p, hsa-miR-6758-5p, hsa-miR-6765-3p, hsa-miR-6765-5p, hsa-miR-6770-5p, hsa-miR-6771-3p, hsa-miR-6778-3p, hsa-miR-6779-5p, hsa-miR-6780a-3p, hsa-miR-6780a-5p, hsa-miR-6780b-5p, hsa-miR-6783-3p, hsa-miR-6783-5p, hsa-miR-6785-5p, hsa-miR-6787-3p, hsa-miR-6791-3p, hsa-miR-6794-3p, hsa-miR-6795-3p, hsa-miR-6795-5p,
hsa-miR-6796-5p, hsa-miR-6799-5p, hsa-miR-6801-5p, hsa-miR-6804-5p, hsa-miR-6805-3p, hsa-miR-6817-3p, hsa-miR-6818-3p, hsa-miR-6825-5p, hsa-miR-6826-3p, hsa-miR-6829-3p, hsa-miR-6832-3p, hsa-miR-6835-3p, hsa-miR-6836-3p, hsa-miR-6838-5p, hsa-miR-6847-5p, hsa-miR-6849-3p, hsa-miR-6852-5p, hsa-miR-6856-5p, hsa-miR-6858-5p, hsa-miR-6859-5p, hsa-miR-6864-3p, hsa-miR-6867-3p, hsa-miR-6870-3p, hsa-miR-6873-3p, hsa-miR-6881-3p,
hsa-miR-6883-5p, hsa-miR-6884-5p, hsa-miR-6885-5p, hsa-miR-6887-3p, hsa-miR-6887-5p, hsa-miR-6891-3p, hsa-miR-6891-5p, hsa-miR-6895-3p, hsa-miR-7-5p, hsa-miR-7106-5p, hsa-miR-7109-3p, hsa-miR-7109-5p, hsa-miR-7110-3p, hsa-miR-7111-3p, hsa-miR-7150, hsa-miR-7151-3p, hsa-miR-7152-5p, hsa-miR-7153-5p, hsa-miR-7161-5p, hsa-miR-7162-3p, hsa-miR-744-3p, hsa-miR-7515, hsa-miR-764, hsa-miR-765, hsa-miR-766-3p,
hsa-miR-7703, hsa-miR-7851-3p, hsa-miR-7977, hsa-miR-8052, hsa-miR-8055, hsa-miR-8069, hsa-miR-8082, hsa-miR-8083, hsa-miR-8485, hsa-miR-873-3p, hsa-miR-874-5p, hsa-miR-891a-3p, hsa-miR-892a, hsa-miR-922, hsa-miR-92a-3p, hsa-miR-93-3p, hsa-miR-9500

microRNA set: tRNA wobble uridine modification (GO:0002098)
